Organism: Arabidopsis thaliana
Source: Gene Ontology annotations
Aspect: molecular function
Evidence codes: EXP inferred from experiment; IBA biological aspect of ancestor; IDA direct assay; IEA electronic annotation

Genes annotated directly (1):
- AGT (alanine:glyoxylate aminotransferase): enables, IDA PMID:11309139; EXP PMID:23098902; IEA; IBA

GO term: L-serine:pyruvate transaminase activity
Catalysis of the reaction: L-serine + pyruvate = 3-hydroxypyruvate + L-alanine.
Identifier: GO:0004760
Synonyms: L-serine-pyruvate transaminase activity; serine-pyruvate aminotransferase activity
Parent terms: is a L-alanine:oxo-acid transaminase activity
